# Basophil, Nasal polyp

Organism: Homo sapiens
Source: CellMarker 2.0
Tissue: Nasal polyp
Condition: normal

Marker genes (3):
- CCR3 (C-C motif chemokine receptor 3): experiment (PMID 33326802)
- CLC (Charcot-Leyden crystal galectin): experiment (PMID 33326802)
- PTGDR2 (prostaglandin D2 receptor 2): experiment (PMID 33326802)

Cell Ontology: CL:0000767
Papers: Mechanisms and biomarkers of inflammatory endotypes in chronic rhinosinusitis without nasal polyps. The Journal of allergy and clinical immunology 2020 (PMID 33326802)
